Organism: Macaca mulatta
Source: Gene Ontology annotations
Aspect: cellular component
Evidence codes: IBA biological aspect of ancestor; IEA electronic annotation

Genes annotated directly (3):
- MKKS (MKKS centrosomal shuttling protein): is active in, IBA | located in, IEA
- CDC14A (cell division cycle 14A): located in, IEA
- IFT20 (intraflagellar transport 20): located in, IEA

GO term: kinociliary basal body
A ciliary basal body that is part of a kinocilium.
Identifier: GO:1902636
Synonyms: cilial basal body of kinocilium; ciliary basal body of kinocilium; cilium basal body of kinocilium; kinocilial basal body; kinocilium basal body; kinocilium ciliary basal body
Parent terms: is a ciliary basal body; part of kinocilium
